# H3K27me3 Adipose Derived Mesenchymal Stem Cell Cultured Cells

Organism: Homo sapiens
Source: Enrichr library Epigenomics Roadmap HM ChIP-seq
Set type: genes marked by a histone modification in a cell type, from ChIP-seq
Resource: http://www.roadmapepigenomics.org/

Genes (1183):
FRMPD1, ABAT, MPZL2, IPCEF1, LIN7A, KRTAP10-5, WDR72, CST5, S1PR5, CHRNA5, SORBS1, NKD2, KCNC2, MEF2B, PCDH8, SLC6A11, PDE1C, FAM162B, RELN, SLCO2A1, SLC23A2, LGI2, KHDRBS2, CLEC2L, DUSP21,
WSCD1, PAQR9, LRRC25, SLC2A3, ESRRG, RIIAD1, NOBOX, LZTS1, SAMD5, NRG3, TSPAN15, SEC14L3, RAB40AL, TPM3, CDKL5, ANKRD45, DOCK3, CSMD3, PTPRN2, RFPL4A, GRID2, ST8SIA4, RFPL4AL1, COX6B2, NKX6-3,
CMTM8, PRKAG3, JUP, SEMA3B, ARHGAP25, FAM81A, PRDM16, CADM1, SLA, NECAB1, BMP8B, EPHA6, BCL2L10, ITIH4, NINJ2, PRSS3P2, TMEM145, COX4I2, VSX1, SRD5A2, SYT10, ATRNL1, ECHDC3, HVCN1, RGS6,
NOG, ADCY5, FAM90A26, DLGAP3, DAO, FAM90A14, CSH2, SYT5, FAM90A8, PIK3R5, FAM90A27P, SAMD11, KRTAP9-2, NPBWR1, PRSS1, FOXG1, RFPL3, CRLF1, QRFPR, MGAT4A, KCNH1, SAA1, NAP1L3, SLURP1, TTC9B,
SCIN, PSMA1, RNASE2, SNTG1, FAM90A2P, HCRTR1, OR52L2P, ATOH1, GCK, PRSS2, CPA1, CCDC68, LPAR3, UBE2A, SSTR4, SPAG6, ADAMTS19, ADARB2, MIR222, SPRR2A, CNFN, KCNJ12, ARHGEF19, PDLIM2, TRHDE,
MAP3K15, CNTN5, CYP19A1, CD3G, MRGPRX2, NKX1-2, MOGAT2, SPHKAP, FERD3L, TUBA8, LINGO3, SNX20, DOK6, FAM90A1, ELAVL4, EPS8L1, CIB4, PIK3CD, OR6X1, RAMP1, GSTA2, PHYHIPL, BAIAP2L2, CST6, SCGB1C1,
IL1R2, MCOLN2, GHRH, EIF4E3, ITLN1, OXGR1, CSHL1, LIMCH1, OGDHL, KCNS2, DSC2, PPP1R14D, NCAN, USP50, ABCB4, MIR133A2, RBP1, SERINC2, HS3ST5, PDZK1IP1, CD209, COL25A1, PRRG1, DPY19L2P1, WFDC5,
AMIGO1, FEZF2, IL1RAPL1, PLCXD3, NEUROG2, MIR190B, VWA2, GRIN2A, TCF23, NTN4, DACH1, DNAH8, CMA1, CSF2RB, CCDC78, SLC38A1, GRIN2D, LCN2, HMX1, SLC16A12, EML2, MKI67, ZFP92, ISM2, CORO1A,
APOE, IYD, GATA3, XKRX, GML, RESP18, MRGPRX3, MDGA2, CAMK1G, RTN1, CR1, SERPINB13, PHYHIP, PRKY, CTPS2, PCLO, LONRF2, IGSF1, VSIG8, FBLIM1, TFR2, SATB1, ELOVL2, CASKIN1, TEKT2,
ANXA3, TMC6, LLGL2, UGT1A3, GNAS-AS1, TPD52L1, DPP6, TBL1X, DGKZ, GDF3, MOGAT1, RAB40B, LCE1B, CXCL5, CRYGA, KIAA0040, B3GAT1, PTPRZ1, HAGHL, TULP1, LGI4, SLC34A3, COL4A4, CR1L, IFNA2,
FGF10, SIGLEC5, SPTSSB, MIR1264, SYNE1, GH1, CCR2, RFX6, IFNA16, KEL, CSMD1, EPB42, XKR4, CALCR, SV2C, MCTP1, RYR3, MYBL2, CRIP2, SACK1B, ADAMDEC1, GPR160, EDN3, OFD1, SCEL,
CIMIP2A, KCTD1, MIR653, VAT1L, TNFSF9, PLA2G2D, CCL25, TMEM114, LRRC1, SLC46A2, CHRFAM7A, SLC27A2, SPRR2D, UBE2QL1, MMP21, GALNTL6, ESYT3, TRPM1, BAIAP2L1, CNTNAP2, DSC3, SORBS2, FAM90A9, KRTAP5-10, VLDLR,
MERTK, REM2, PRODH, CA11, LRP1B, UGT8, KCNG1, HCN1, CYP4X1, CDH15, CDH7, FOXB1, VWA3B, FAM184B, IRGC, SULF1, IGF2BP1, FGF12, FGF20, MCOLN3, RAB3C, VWDE, RNASE13, NEUROD6, MEST,
PIK3AP1, FAM90A22, PCDH10, SYT1, GPR37, C2CD4A, RIPPLY2, KCNK6, GRIA4, HCAR1, TTC29, MIR147B, ZMAT4, KRTAP10-3, UGT1A5, OLFM2, CD164L2, LRRC10B, MEGF11, FADS2, ARHGEF26, P2RX5, TNFSF14, NKAIN1, BRSK2,
SLFN14, HS3ST4, COXFA4L2, IGDCC3, LCE1E, LCE6A, SLC6A12, IRF5, RASGEF1B, PLXNC1, PRX, TTC39A, KLHL31, CLDN7, TOX, SCGB1C2, FSTL5, TNIK, DPY19L2P2, FAM90A10, BEND4, MAL, IFNA7, RORB, GPR88,
ALDH2, DES, HPSE, PCP4L1, TRPM2, PEX5L, NPY, NTF4, PCDHAC1, AQP3, HBZ, MIR216A, PIM2, SCN1B, ORM1, SNCA, PAX6, GLB1L2, RFPL1, SYNE2, SLITRK1, ZNF385B, NACAD, SLC6A3, OLFM3,
DEFB123, CHRNE, ARL5C, STOX2, TPD52L3, KCNAB1, NANOGP8, GLB1L3, FAM90A18, SYT6, GALNT3, KRTAP10-1, ZDHHC23, CD8B2, SLC35F1, ACOT4, TLR2, KCNJ3, PAX7, RASL11B, GJA4, MLC1, ETNK2, TBC1D8B, TAS2R39,
IFNA10, IL13RA1, NT5C1A, KIF26B, SPRR2F, CBFA2T3, LRRC43, IFNA5, ORM2, CACNA1E, CHRNB1, KRTAP5-2, DIAPH2, TBX21, ADAMTS20, FBXO40, IFNA4, SLC5A5, RASL10A, ST6GAL2, IL17C, CSRP3, PLA2G2A, SULT1A4, VSNL1,
RPL3L, WFDC2, SLC4A4, ZNF536, PDE6A, SERPINC1, GLDN, SRMS, GABRG3, LRRC61, UGT1A4, PTGER1, CTTNBP2, RAB40A, TMEM125, TNFRSF8, GPR37L1, KRTAP9-6, CLDN1, SHROOM1, IL2RB, NHLH2, ADRA2A, BTN1A1, BIRC7,
UNC5C, TMEM235, CACNB2, PROM2, SPRR2E, ZNF804B, SIX1, GPR139, FLT1, PON3, LHFPL4, GNG13, GPR158, SP8, CHRM2, ADAMTS18, TMEM150C, KCNA4, CDHR5, STK33, CDH18, OR7A2P, CHRM4, FAM90A17, TRAPPC2,
MLPH, ZBBX, ADAM28, CCL24, KRTAP9-3, ADAP1, NGEF, FNDC8, RGS11, SIGLEC14, ESRP1, HTRA3, PABPC5, PRSS22, RALGPS1, EPHX3, CNTN4, GPR63, FBXW12, SLCO2B1, SP9, PLLP, FAM90A5, PRSS36, GLRA3,
NKX2-5, ART5, RTKN, FAM135B, CBLN2, RORC, SLC22A2, IFNA6, CES5A, TGFBI, DOC2B, TMEM184A, KRT26, TMEM196, PAH, CLVS2, ILDR1, ACCSL, L3MBTL4, KSR2, PDE3B, CHN2, THPO, GJA10, MAMDC2,
CD96, RNASE9, ADRA1A, S100A7P3, DSCAM, LRRN4, SOWAHD, CORO2A, CCDC60, IFNA14, EPHA5, MPL, CAMKV, AFF2, GABRA2, ACTL6B, CEACAM16, TSPAN13, ATP8A2, SLC12A8, SLC6A13, RGS7BP, PRSS3, BFSP2, USP43,
BMP6, GALR1, SOX3, RBFOX1, CHRM1, DHDH, DAPK2, NANOS3, KLHL32, TF, MCAM, FBN2, B3GALT5, RNF39, KRTAP10-8, GRM6, MYL10, ESRP2, CLIC3, FAM90A20, KCNH6, RIPK3, PRR5L, RFPL2, AGTR2,
GSC2, RDH8, GH2, AIFM1, TTR, SLC2A9, RNASE3, HCRTR2, GRM7, RNF180, PPM1N, SCN10A, CALML5, RPS6KA2, SKOR1, HSD11B2, MYOCD, APOA4, EVI5, GIPR, SLC16A6, GAPT, APOH, MOB3B, RAB11FIP1,
PATE1, SULT1A1, SNX31, EBI3, SH3GL3, FAM90A24, FUT9, ARHGAP8, PLEKHA7, BARHL2, NFAM1, CSH1, SNX22, PNMA2, KIRREL2, GRM8, CRB2, IL17RB, UNC80, OCLN, ZNF831, KRTAP5-7, SMPDL3B, RALYL, SLC5A9,
MPEG1, CRCT1, CKB, ADAM19, MC3R, ACOT12, LRRC2, SLC4A1, FNDC9, OTOP1, CHN1, MMP20, SLC7A14, KRTAP10-10, GDPD5, TAAR6, PON1, PTPRD, KRT17, PLA2G2F, ZCCHC12, NPR1, SH3TC1, CELSR1, FAM170B,
FEZF1, CNKSR2, CNTNAP5, LGSN, LMTK1, GSTA5, FOLR2, AIFM3, GPM6A, KCNH7, DAPL1, LMX1A, FGG, LIPG, ANO5, SEMA6D, OR9A2, PEBP4, NRXN1, CCNA1, CDH12, RASSF6, CLCN4, ARAP2, SRSF12,
CPXM1, IGFBP3, IFNA21, PRDX4, HECW2, RNF186, UBQLN3, ENTPD3, CYP2E1, CGN, TRIM17, GPR149, FUT7, PGLYRP1, CD177, COL22A1, VIPR2, FAM90A19, CPNE2, AK5, RD3, LAMP5, NTN3, TRPC6, FAM90A13,
MAST1, OPCML, CHRNB3, NLRC3, KCTD8, C5AR1, KCNV1, HNF4A, C4BPA, FBP1, CLEC7A, SORCS3, PKP2, SLAIN1, CYP4F22, PTN, FRMD4B, HELT, IL16, KLK12, C2CD4B, SPON1, PVALB, NKAIN2, PALM3,
ADRA1B, PGPEP1L, CCDC73, SFMBT2, NMUR1, OPRM1, ADAMTSL2, CCDC22, KRTAP9-8, SLC30A10, PTH, MMP23B, APBA2, SLC27A6, HS3ST1, SLC6A14, ZNF711, MCHR1, UPK1B, CXCL6, SLC5A8, CCKBR, PTGDR, TJP2, RIMS1,
NMBR, IFNA8, GRIA1, TLL1, ST8SIA1, SLC2A14, CCR4, MMP24, ENPP6, CYP2F1, RUNDC3B, SLC34A1, CRYBB2, SLA2, AQP4, KCNK1, DNAH9, PGLYRP2, KCNB2, MAPK4, CBLN4, TFAP2C, GRHL2, ATP13A4, TNFRSF18,
SLC25A18, PRKX, CHDH, IQGAP2, ST18, RASGEF1C, IL36B, GREM1, KIF26A, SSTR2, AQP8, SERTM1, LCE1C, KRTAP9-7, TTC34, KRT14, B3GAT2, MYO1F, KCNMB3, PGAM2, ENPEP, LINC00261, CYP4F3, PF4, GIMAP8,
HHATL, ESX1, BIK, SHISA2, TOX3, FAM90A15, EDA2R, FOXB2, MTUS1, HOOK1, KRT4, DPYSL2, USHBP1, CTNND2, PLS1, PCDHAC2, OR4D10, STAB2, FRZB, ADAM30, HEY2, IFNA13, CSTF2, SLC11A1, ELAVL2,
EPN3, PLD5, SPRR2G, OR52L1, GJA8, GLT1D1, RNF212, FAM3A, CFP, NPW, PPM1J, PPP1R9A, PNPLA5, SPOCK3, HMGCS2, FABP7, ACP5, SAA2, FAM90A16, RNF222, SEMA6A, NOXO1, NFE2, OPRK1, RANBP17,
HIF3A, MIP, CCR5, SHROOM2, RGS7, WNT11, MIXL1, DSG2, SCUBE3, ACVR2B, CA6, CHST9, TAS2R40, FOXI2, CA2, STXBP2, FAM90A23, FOXC2, RARB, BRSK1, MSMB, ITLN2, DPY19L2, ADCY2, NSUN7,
GRIN3B, STK32A, BMP8A, SLC5A7, FAM90A7, MNX1, GAB3, P2RY1, LRRC3B, CAP2, TBX4, URI1, EMB, ATP4A, S100A7, NANOG, MAST3, BCL2L14, GSTA1, FAM131B, EMX1, CAPN13, SCUBE2, IFNA17, CHST8,
TMEM229A, PCDHB13, MRAP2, RAB6B, PLCXD1, PLXNB3, MIR9-1, UGT1A6, LHX5, BOLL, MYL2, SLC26A9, PTPN7, POU3F2, KCNIP2, ASPNAT, USP44, SULT1A2, GPX5, DKK2, TTC9, CACNA1G, KRTAP10-11, CHL1, SORCS1,
PDLIM1, SPZ1, MIR149, MEOX2, CLDN9, POF1B, RAPGEF4, MC5R, FAM169A, SNX16, IL36A, CTNNA3, RHBG, TPM1, TMEM215, NPB, PDGFD, SYBU, ITGB1BP2, CACNG3, TUB, FRMD3, ERC2, KRTAP10-6, DNAH11,
PCDH17, ASPDH, HES7, DPEP2, PRR18, COL4A3, RAB39A, MORC4, PF4V1, FREM3, EGFL7, ZNF704, KRTAP10-4, TTPA, ASXL3, SOX7, OR52E4, HHIP, TAGLN3, TEKTL1, GADL1, PPFIA2, PCDH20, SULT1A3, AIPL1,
EPHX4, CSTL1, SLITRK3, NPAS4, HSD17B2, KRTAP10-9, CD24, CGREF1, SAA4, SLC24A2, MARCO, FAM90A12, TACR3, PAPOLB, GABBR2, GABRA1, RSPO3, NKG7, PCDHB1, LRFN5, ATP10A, AQP5, IL38, NLGN4Y, PSORS1C2,
CD8B, DYSF, NEBL, TBL1Y, CD5L, STX1B, SPACA3, CRHBP, NPFFR2, OR8B12, EFHB, FOXR2, GDAP1L1, CRNN, KCNJ18, CCDC88B, CLDN18, KIAA1549, AKR1B15, FBXO41, FOLR3, SCGB1A1, BTC, PLXDC2, RCSD1,
NLRP6, KRTAP9-4, SLC5A12, EDN2, SCAMP5, KCNE3, MIR346, TMEM181, KLHL23, SLC24A3, PTCHD3, ITGA11, L1TD1, RAPGEF5, CELA3B, ADAM7, ICAM2, ZCCHC18, C1QL1, ANO3, SIPA1L2, OR51E1, CADM2, KRTAP10-12, SLC35F3,
CELA3A, EOMES, RYR1, PSMB11, SLC7A2, F13A1, EPO, NPM2, CA3, B4GALNT4, CNDP1, PCDHGA5, PRM1, MAL2, KRTAP10-2, RIT2, SRRM4, DLL1, MIR429, GABRQ, GSPT2, SPI1, KCNIP4, ITGAD, UXT,
ACADL, PLA2G7, NLGN4X, MTNR1A, STAC2, CRISPLD1, ST6GALNAC1, FHL2, PRM2, FADS6, NETO1, AKR1B10, ASTN2, KDR, CDK18, AGBL4, CALB1, S100A7A, CNTN6, RHOV, UCN, LAMA3, SLC17A3, RTP1, HPGD,
CHRD, SALL2, TAS2R60, CYP2F2P, NPY2R, MIR221, KCNK5, PCDHB8, KRTAP9-9, TRIM72, TEKT1, SOX17, KCNMB2, CHST4, BORCS8-MEF2B, CHRNA7, SYTL2, IFNA1, FAM181B, SPRR2B, HTR1A, TREM2, KIAA1217, ALDH5A1, RBM46,
AJAP1, INSM1, GLRA1, THSD7A, CLSTN3, GSTA3, NFE2L3, APLNR, SEZ6L, RGL3, FAT2, SOX11, FXYD3, EPHA7, TGM7, SYNPR, EPHB4, MPPED2, BEST2, ERBB4, RAB3B, KRTAP5-4, PARM1, MAK, HRH2,
KRT73, NANOGP1, PLEK2, NRIP2, CYSLTR2, SPTBN4, CLDN19, STXBP5L
